Gene list: POLR3D
Species: Homo sapiens
Database: Harmonizome dataset Pathway Commons Protein-Protein Interactions
Description: polymerase (RNA) III (DNA directed) polypeptide D, 44kDa. This gene complements a temperature-sensitive mutant isolated from the BHK-21 Syrian hamster cell line. It leads to a block in progression through the G1 phase of the cell cycle at nonpermissive temperatures. [provided by RefSeq, Jul 2008] (NCBI Entrez Gene Database, 661)
Link: http://www.ncbi.nlm.nih.gov/gene/661
Set type: interacting protein
Association: protein-protein associations from low-throughput or high-throughput protein-protein interaction data
Measurement: association by data aggregation

Genes (908):
TAF15, RPLP0, SNW1, SUMO2, SSRP1, DHX9, EIF4A3, DDX41, ARFIP1, MYBBP1A, H1-2, IQGAP1, ANAPC1, TRA2B, H1-4, TRMT61A, NONO, TJP1, SEPTIN9, SMARCAD1, RNASE3, MGME1, GCN1, RFX5, TNPO1,
SLC3A2, RPS13, BRD4, CCDC124, CWC15, POLR3E, ZNHIT6, RPL32, CTCF, BRD2, DBR1, RPS4X, HMGA1, RPA3, INTS8, PSMD2, GNAS, SUPV3L1, ELF2, DDX54, CSTF3, RPS4Y2, EIF2D, CCT7, ERAL1,
SUB1, GAPDH, NCOR1, ATF3, CIRBP, ZC3H11A, RPS9, BPIFC, CDC23, STAB1, TFB2M, RPS12, POP5, LRWD1, DNM1L, PES1, TMEM214, DDX39A, MOGS, EIF3F, RBM39, RPA2, TSR1, SNX12, PDLIM7,
MARS1, FBL, PARVA, POLR1C, EIF5B, NSUN5, ORC3, A1CF, NBN, PPM1D, SF3B2, THAP1, EIF4B, CCT6A, ARCN1, LSM14A, TIA1, SUMO1, SET, TAF5L, ZBTB33, NFKB2, SRP9, DECR2, MAZ,
DDX21, UMPS, RBM42, CPSF3, NELFB, CWC22, VPS36, PSMC4, UBE2N, PSPC1, XRCC5, ZC3HAV1, SRRM1, LRRC59, HNRNPDL, CDC16, MAD1L1, ASF1A, EDC4, DMAP1, AP1B1, RPS2, ILF2, RARS1, YTHDF1,
PATL1, EXOSC10, PRKDC, MSX2, SRSF5, RFC4, DTYMK, GTF2I, RPS17, NOP9, DDX5, SCAF4, SEH1L, BCLAF1, HOXA10, EIF3A, FN1, EIF2S3, HELLS, RPL24, CCT4, SPTBN1, HNF1A, FUBP1, USP10,
HEXIM2, EIF2S1, HSP90B1, MELK, IGF2BP3, COPG1, LYZ, SRSF3, SFPQ, CCT5, RCC1, UPF1, SMARCC1, PLOD1, PAK4, CHCHD1, IK, LUC7L2, SNRNP70, PLRG1, MED12, TMOD3, AHNAK, FARP1, KLF16,
GPKOW, HSDL2, PTBP2, CCDC59, LUC7L, RPS29, SMARCAL1, EHMT1, UBL4A, SUPT16H, RPL31, ETF1, RPL3, EXOSC9, FASN, UBA5, PABPN1, POLR2C, PSMC2, EIF3G, MSH3, TUBA1C, CSDE1, PPFIA1, FUS,
HNF4A, EMG1, RFC5, HNRNPLL, CLASP1, LRRC40, RPS7, CPSF2, RPS28, HNRNPU, SNRPA1, UBA2, MTA3, PKN2, EHHADH, XPO5, NELFCD, HNRNPR, TRMT6, BCAS2, CPSF6, MRE11, CDC27, HIP1R, PHGDH,
DKC1, EIF3C, CLINT1, TSG101, XRN2, AIMP1, RNF17, BRD7, TUBGCP2, APEX1, CTNNA1, TMPO, CAPZA1, KIF21A, POLR3G, COPA, GLUD1, ITPK1, SSUH2, SEC23A, DIS3, USP39, IGF2BP1, SRP14, CNOT12,
PSMC6, HNRNPK, POLG, METTL17, POLR3B, NFIA, RPN1, COPB2, EIF4G1, DR1, RTRAF, KDM1A, GOLGB1, SMARCC2, ANKRD30B, RPL8, RPP30, SNRPE, NAT10, DPY30, PSMD11, TIAL1, RANGAP1, SMARCD1, RPL35,
DOCK5, HSPA1B, SART1, ABT1, NF1, SF3A3, ZC3HC1, NELFA, DDX47, HSPA5, GEMIN4, TANC2, CDH1, HMGB1, RPL27A, SFI1, PUM1, NFIC, TUBB4B, HNRNPL, RPS18, ILF3, RPL4, NCAPD2, CAPG,
EPB41L2, YBX3, HOXC9, DDX1, INTS12, CDC5L, REPIN1, C19orf53, NRG1, GNB3, ALYREF, NSF, SRSF2, CCNB1, NOC4L, ELAVL1, PGD, PSMD12, ABCF3, SNAPC4, ECT2, TNFAIP2, SSBP1, NUP93, CCT3,
SCYL2, CDC73, RPS4Y1, DYNC1LI2, FTSJ3, ADNP, MAGEE2, POLR3A, API5, BTAF1, LRRC1, FHOD1, RFC1, FAF1, RUVBL2, RPS25, RPA1, KIF2C, PPP1R10, MAP4, QARS, RFX1, KHSRP, TARDBP, G3BP2,
MGMT, LIMS1, GUF1, PCBP2, DNAJC9, ACTL6A, HSPA8, NXF1, LBR, RPL17, MYO15B, SYMPK, SGPL1, PLAA, DDX17, DNAJA1, GPATCH4, TRIM21, SIN3A, LMO7, SLIRP, HAUS7, CNP, KNL1, HDAC2,
ESF1, ECPAS, CKAP5, SNRPB2, UBAP2L, SMARCA5, RXRB, IPO9, IPO5, MAP7, EIF4A2, MTDH, POLR1D, PRPF6, PSIP1, SHMT2, RPL13, RECQL, RNASEH1, TLN2, EML4, MYH9, CNOT1, RNF130, DHX16,
EIF4H, NFAT5, COPS5, SMARCE1, AURKB, CNBP, PSMC5, PICALM, ZNF638, DDB2, EIF4E, NDC80, MAP2K4, TRUB1, RNMT, COPB1, PRCC, BID, PLK1, PARP2, POLD1, TUBA4A, SENP3, RBM17, CDC20,
DIS3L2, FXR1, FEN1, SRSF9, G3BP1, UBC, LRPPRC, HKDC1, DDX55, NUDT21, H2BC1, SHROOM3, ZC3H4, DDX46, PSTPIP2, SMAD2, LUC7L3, WRNIP1, TPX2, BUB1, PSMC1, RBM3, ARID1A, SF3A1, RAVER1,
TUBG1, HNRNPH1, GTF3C2, VPS51, EWSR1, GTPBP1, CTPS1, YEATS4, SF3A2, DCTN2, SMC1A, TAB1, OXSR1, PFKP, BUB1B, RFC3, CAPRIN1, NUCLEOLIN, MARCKS, KIFC1, HNRNPA1, HDLBP, KIF11, POLR3F, HIRA,
SND1, MRPS12, DRG1, DDX18, SNRNP200, INTS1, DYNC1H1, PCNT, ABCF1, H1-10, MPG, SNRPD3, UCHL5, SNRPD1, PRPF8, H1-0, SCAF8, LRRC47, TOX4, NUP155, USP7, CHEK1, NARS1, POLRMT, ERCC6L,
RTCB, MRPS2, MDN1, SRPRA, SRP54, MRPS23, P4HB, CUL1, TLN1, RACGAP1, PSMD1, RBBP5, KPNB1, POLR3K, NSUN2, GULP1, CPSF7, RPL26, SNX2, RBBP4, GTF3C5, RNF4, XRCC1, PEG3, MED4,
DHX15, RPL26L1, FANCD2, BYSL, MCM3, DEPDC7, DDB1, DNM2, EXOSC1, EEF1A1, UBE2S, CMAS, IMPDH2, TOP1, PRP4K, IPO7, HNRNPAB, SF3B1, GMPS, SNRPC, PNKP, CSNK2B, PPP2R1A, ERI1, DAZAP1,
TJP2, CMSS1, CCT2, DIAPH1, EHD1, XRCC6, AIMP2, CWF19L1, AFG2A, RNF168, EPB41L3, TPR, PIP4K2A, NIPBL, PCBP1, RPL36A, UPF2, MTHFD1, EXOSC6, ZNF787, ORC2, RPL5, TSLIG2, CHAMP1, NPM1,
RANBP2, DDX19A, STK24, SMU1, RRP12, HEXIM1, POLB, CPSF1, CAMSAP3, MARK2, POLR3H, TUBGCP3, IMP3, U2AF1, HSPA12A, THAP11, AP2A1, TRAP1, MED12L, CDK9, NCAPH, HP1BP3, EXOC4, SNRNP40, THRAP3,
PEG10, DSP, VPS33B, NME1, MTA2, HNRNPA0, MICU1, HS2ST1, RPS6, SMCHD1, LMNA, DDX42, HNRNPA3, BAZ1A, PECR, SNRPD2, ZNF496, EXOSC2, ACTR1A, EXOC5, HLTF, RUVBL1, DDX3X, EPPK1, EFTUD2,
PARVB, PSMD3, ELP1, SEC24C, PRPF3, TRIM28, SERBP1, NR2E3, TBL1XR1, HSPA6, RPS11, ANAPC2, KARS1, HSPA9, SRSF1, KANSL1, CHERP, NFIX, ANXA11, HSPD1, PELO, GSDME, RIF1, DIDO1, CENPV,
MACF1, RPS24, DYNC1LI1, CARD10, SUGT1, NFIB, CDKN2AIP, UBN1, SMARCB1, RBBP7, POLG2, PFKM, CLPB, HNRNPF, HSP90AB1, ARHGEF2, RSL1D1, SRSF4, EPRS1, PRMT1, GEMIN5, EXOSC4, SMC2, RBM27, POP1,
RAD50, SF3B3, AKAP8, ROCK2, TRRAP, BEND3, ARHGEF1, HSPB1, PUS7, BRD8, USO1, POLR2F, YBX1, SATB1, SRSF7, CCDC86, PUS1, PSMD13, PSMC3, COPG2, EIF3D, ACTB, MPHOSPH10, PARP1, SSB,
ARID3B, RPS10, RPL22, UHRF1, MSH2, ARRB1, SRP72, EIF4A1, EIF3L, TRMT112, CNOT10, MED16, ANXA7, SMC3, YLPM1, FOXK1, RBMX, UBA52, CTNND1, MPP2, MNDA, SMC4, CGGBP1, SRP68, DHRS2,
SPTAN1, RPL38, NACC1, RPS3A, SHC1, HNRNPD, RPS8, INTS6, SOX9, POLR2H, SREK1, FANCI, HUWE1, EIF2B4, HDAC1, KHDRBS1, CCAR1, RPS14, WDR18, PTBP3, TUBGCP4, HMGB2, NUDC, TRMT1L, U2AF2,
HMGA2, LENG9, NME2, DDX6, DRAP1, PTBP1, DUS3L, TFPI, LARP1, ZC2HC1A, SMN2, ZBTB7C, EIF3B, NUP107, GATAD2A, TWF1, POU2F1, NOLC1, ACOT9, ETV6, MSH6, ARID3A, NUF2, MVP, BZW1,
RPS26, CTSG, SCRIB, RPS23, LAS1L, POLR2E, MCM4, HMGB3, MTREX, RPL23, RPS3, CHD8, GTPBP10, TFAM, ACTR2, POLR3C, CCT8, H4C6, RFC2, DDX39B, EXOSC7, LIN28B, SF3B5, STAG2, DHX38,
MRPS9, IRF2BPL, ADD3, TSN, GATAD2B, STRAP, HNRNPA2B1, PRPF19, ANLN, CSE1L, FUBP3, SPATS2L, RNF32-DT, EIF2S2, FASTKD2, PRRC2A, IGF2BP2, LIG3, RPS15A, ENAH, RBM14, STAT3, HSP90AA1, HNRNPM, TCP1,
CHD1L, HBS1L, NMT1, FERMT1, VARS2, TSLIG3A, MAPK11, RALY, MCM5, SPEN, YWHAE, RBFOX2, IARS1, GEMIN6, EPB41L5, PWP2, ANAPC7, HIC2, RBM45, ZC3H15, UNC45A, PPP1CA, DOCK8, EXOC2, RNF169,
RAD18, RBMS1, H1-3, RBM19, RCOR1, EXOSC5, WDR33, RBM10, ACLY, DDX19B, HNRNPUL2, ARGLU1, RPS6KA4, UBE2M, HNRNPC, ERCC1, POLR2B, RHOXF2, AZU1, RPL23A, EPS8L2, VPS33A, VIM, MAP2K7, DARS1,
EHD4, ASPH, RBM4, TRMT2A, RPS6KB2, TRIP13, BUB3, CRCP, ME2, TUBB, KIF4A, KPNA2, H1-5, SRSF6, NIBAN2, RBM7, SETX, GPS2, RPL19, PNN, INTS3, H3-3A, EIF4G2, PLEC, U2SURP,
USP24, EIF3I, MATR3, TSLIG3B, SYNCRIP, EXOC7, SNRPA, CNOT3
